# atrial heart septal defect

Organism: Homo sapiens
Source: Harmonizome dataset DISEASES Text-mining Gene-Disease Association Evidence Scores
Set type: disease
Association: gene-disease associations from automated text-mining of biomedical literature
Measurement: association by text-mining

Xref MGI. (Human Disease Ontology, DOID_1882)

Genes (207):
NKX2-5, GATA4, TBX5, CLNK, NMT1, TLL1, F5, GOLPH3, KCNJ13, COX16, RBM10, TBX20, ECI1, TBX1, EXD2, NPPA, IPPK, CFC1, STX18, ADAM21, SUSD6, TNNI3, ELMOD2, SLC39A9, PPP1R14C,
GATA6, MEGF9, MYH6, PTER, F2, POLL, G6PC3, FBXW4, SNRPA1, DCAF5, EVC, SLC8A3, PCDH18, NOTCH1, SLC35B2, PLAT, GALNT16, HIRA, SYNJ2BP, TARP, TBX6, ZFPM2, MTHFR, CPB1, ACTC1,
BARX1, CKAP2, PTCH1, PTF1A, TMOD1, GRAP, GLRB, BMPR2, MNX1, F12, FOXC1, KLF10, NSD1, HAND2, FOXD3, CELF4, SERPINC1, MECOM, NEBL, FBN2, KIF27, SPOCK1, SETD7, SMOC1, RFX6,
YME1L1, DHDH, PRAMEF10, DCAF17, FBXO8, MAN2C1, TSPYL2, SNAPIN, SLC27A4, ERH, F3, SLN, USO1, DTNA, STRADA, HES5, SRSF5, LTBP4, ZIC3, NOTCH3, PROS1, CHM, RMI1, GIN1, TGFBR1,
F8, ACVR2B, ACTN1, FOXQ1, MAP6, NOTCH4, PTPN11, FLVCR2, CNTN4, EDN1, WRNIP1, ADRA2B, BIN3, WNT5B, NOTO, AXL, PQBP1, NFKB1, ADO, EVC2, HTR1F, THOP1, NFATC1, AURKAIP1, ACVRL1,
RRBP1, HAND1, CITED2, SMC1A, F7, ABCC8, CLCA4, GATA5, POMP, SMC3, FOXF1, PABPC1, TBX2, UBQLN1, CLCA2, ALB, DCT, HHIP, BCOR, RAD21, BAGE2, PCSK6, IGLV3-10, PLN, HDAC8,
PINX1, S1PR3, HNF1B, RSPO1, PDZK1IP1, INVS, MAVS, FHL1, HRAS, CHST14, PPP1R12A, NANP, DBH, NPPB, SOX17, SERPINE1, HEY2, ITGA2B, BRAF, CDK11A, PDGFC, CLCA1, TBX3, MATN3, CACNA1C,
GZMM, AKAP13, NIPBL, TREX1, HNRNPK, CA2, STAB2, HEY1, GRIA2, SBDS, CALCA, MEGF6, GREM2, FICD, CASQ1, PRIMA1, KCNJ11, TGFBR2, HPGD, AGL, BMPR1A, A1BG, SRI, SKP1, WAPL,
CYB5A, OR10T2, MAN1A1, IARS1, WDFY2, MCM8, F10
